GO term: camera-type eye photoreceptor cell differentiation
Species: Canis lupus familiaris
Database: Gene Ontology annotations
Description: The process in which a relatively unspecialized cell acquires the specialized features of a photoreceptor cell in a camera-type eye.
Identifier: GO:0060219
Parent terms: is a eye photoreceptor cell differentiation; part of neural retina development; part of retina morphogenesis in camera-type eye
Child terms with annotated genes: retinal cone cell differentiation (4); retinal rod cell differentiation (6)
Aspect: biological process
Evidence codes: IEA electronic annotation

Genes annotated directly (2):
- SDK2 (sidekick cell adhesion molecule 2): involved in, IEA
- PROM1 (prominin 1): involved in, IEA

Further genes annotated to more specific terms (9):
RPGRIP1 NRL USH1C CRB2 THY1 RP1 SAMD7 RPGRIP1L SOX9
